Gene set: 14676830-Table6
Species: Homo sapiens
Database: Harmonizome dataset GeneSigDB Published Gene Signatures
Study: PMID:14676830
Link: http://genesigdb.org/genesigdb/signaturedetail.jsp?signatureId=14676830-Table6
Set type: PubMedID
Association: gene-PubMedID associations by PubMedID of publication reporting gene signature
Measurement: association by data aggregation

Genes (18):
- BMP1 (bone morphogenetic protein 1)
- CAV2 (caveolin 2)
- CELSR1 (cadherin EGF LAG seven-pass G-type receptor 1)
- GJB3 (gap junction protein beta 3)
- IMPA2 (inositol monophosphatase 2)
- ITGB4 (integrin subunit beta 4)
- JUP (junction plakoglobin)
- KLF5 (KLF transcription factor 5)
- LAD1 (ladinin 1)
- MINK1 (misshapen like kinase 1)
- PFKP (phosphofructokinase, platelet)
- PLEC (plectin)
- RAB31 (RAB31, member RAS oncogene family)
- SFN (stratifin)
- SMTN (smoothelin)
- TRIM29 (tripartite motif containing 29)
- TTLL12 (tubulin tyrosine ligase like 12)
- TUBA4A (tubulin alpha 4a)
